Organism: Homo sapiens
Source: Enrichr library DepMap CRISPR GeneDependency CellLines 2023
Set type: genes whose CRISPR knockout reduces the fitness of a cancer cell line
Resource: https://depmap.org/

Genes (140):
- AKR1B15 (aldo-keto reductase family 1 member B15)
- APH1A (aph-1A gamma-secretase subunit)
- AQP7 (aquaporin 7)
- ASCC3 (activating signal cointegrator 1 complex subunit 3)
- ATXN10 (ataxin 10)
- BIRC2 (baculoviral IAP repeat containing 2)
- BIRC6 (baculoviral IAP repeat containing 6)
- BMF (Bcl2 modifying factor)
- BRD7 (bromodomain containing 7)
- CA5A (carbonic anhydrase 5A)
- CEND1 (cell cycle exit and neuronal differentiation 1)
- CHD8 (chromodomain helicase DNA binding protein 8)
- CIMAP3 (ciliary microtubule associated protein 3)
- CLK2 (CDC like kinase 2)
- CNOT2 (CCR4-NOT transcription complex subunit 2)
- CNOT7 (CCR4-NOT transcription complex subunit 7)
- COA5 (cytochrome c oxidase assembly factor 5)
- COG2 (component of oligomeric golgi complex 2)
- COG4 (component of oligomeric golgi complex 4)
- COXFA4 (cytochrome c oxidase associated subunit FA4)
- CPAMD8 (C3 and PZP like alpha-2-macroglobulin domain containing 8)
- CREBBP (CREB binding lysine acetyltransferase)
- CSH2 (chorionic somatomammotropin hormone 2)
- CUL2 (cullin 2)
- CWC25 (CWC25 spliceosome associated protein)
- CYP4F11 (cytochrome P450 family 4 subfamily F member 11)
- DCTN1 (dynactin subunit 1)
- DNAJA1 (DnaJ heat shock protein family (Hsp40) member A1)
- DNAJC7 (DnaJ heat shock protein family (Hsp40) member C7)
- DOCK6 (dedicator of cytokinesis 6)
- DUXA (double homeobox A)
- EAF1 (ELL associated factor 1)
- EIF5B (eukaryotic translation initiation factor 5B)
- EPS8L3 (EPS8 signaling adaptor L3)
- FAM25A (family with sequence similarity 25 member A)
- FRG2C (FSHD region gene 2 family member C)
- GOLGA6D (golgin A6 family member D)
- GOLGA6L6 (golgin A6 family like 6 (gene/pseudogene))
- GOLGA8N (golgin A8 family member N)
- GOLGA8R (golgin A8 family member R)
- GSTM4 (glutathione S-transferase mu 4)
- HAPLN2 (hyaluronan and proteoglycan link protein 2)
- HJV (hemojuvelin BMP co-receptor)
- HMGN1 (high mobility group nucleosome binding domain 1)
- HNRNPA1L2 (heterogeneous nuclear ribonucleoprotein A1 like 2)
- JAZF1 (JAZF zinc finger 1)
- JUNB (JunB proto-oncogene, AP-1 transcription factor subunit)
- KATNB1 (katanin regulatory subunit B1)
- KCNA10 (potassium voltage-gated channel subfamily A member 10)
- KCNA3 (potassium voltage-gated channel subfamily A member 3)
- KMT2D (lysine methyltransferase 2D)
- KRTAP10-1 (keratin associated protein 10-1)
- KRTAP10-9 (keratin associated protein 10-9)
- LCE3A (late cornified envelope 3A)
- LGALS9 (galectin 9)
- LRRC37B (leucine rich repeat containing 37B)
- LST1 (leukocyte specific transcript 1)
- MAP3K7 (mitogen-activated protein kinase kinase kinase 7)
- MARCHF5 (membrane associated ring-CH-type finger 5)
- MED7 (mediator complex subunit 7)
- MYO1H (myosin IH)
- NDE1 (nudE neurodevelopment protein 1)
- NFE2L3 (NFE2 like bZIP transcription factor 3)
- NME2 (NME/NM23 nucleoside diphosphate kinase 2)
- NRBF2 (nuclear receptor binding factor 2)
- NUP58 (nucleoporin 58)
- NUTM2A (NUT family member 2A)
- OR10A4 (olfactory receptor family 10 subfamily A member 4)
- OR10C1 (olfactory receptor family 10 subfamily C member 1)
- OR1E2 (olfactory receptor family 1 subfamily E member 2)
- OR2L5 (olfactory receptor family 2 subfamily L member 5)
- OR4C46 (olfactory receptor family 4 subfamily C member 46)
- OR4D9 (olfactory receptor family 4 subfamily D member 9)
- OR4K1 (olfactory receptor family 4 subfamily K member 1)
- OR6C6 (olfactory receptor family 6 subfamily C member 6)
- OST4 (oligosaccharyltransferase complex subunit 4, non-catalytic)
- OTUD5 (OTU deubiquitinase 5)
- PCNX3 (pecanex 3)
- PNISR (PNN interacting serine and arginine rich protein)
- POTEH (POTE ankyrin domain family member H)
- PPY (pancreatic polypeptide)
- PSMB11 (proteasome subunit beta 11)
- PSME1 (proteasome activator subunit 1)
- PTMS (parathymosin)
- RAB7A (RAB7A, member RAS oncogene family)
- RABL2A (RAB, member of RAS oncogene family like 2A)
- RAC3 (Rac family small GTPase 3)
- RALGAPA1 (Ral GTPase activating protein catalytic subunit alpha 1)
- RBM10 (RNA binding motif protein 10)
- RBM15 (RNA binding motif protein 15)
- RFC1 (replication factor C subunit 1)
- RGPD4 (RANBP2 like and GRIP domain containing 4)
- RIPK3 (receptor interacting serine/threonine kinase 3)
- RND1 (Rho family GTPase 1)
- RNF212B (ring finger protein 212B)
- RNF25 (ring finger protein 25)
- RSPH9 (radial spoke head component 9)
- SAP130 (Sin3A associated protein 130)
- SEPTIN14 (septin 14)
- SLC22A17 (solute carrier family 22 member 17)
- SLC25A38 (solute carrier family 25 member 38)
- SLC25A5 (solute carrier family 25 member 5)
- SLC4A7 (solute carrier family 4 member 7)
- SLX9 (SLX9 ribosome biogenesis factor)
- SMS (spermine synthase)
- SNRNP48 (small nuclear ribonucleoprotein U11/U12 subunit 48)
- SOWAHC (sosondowah ankyrin repeat domain family member C)
- SPATA31A7 (SPATA31 subfamily A member 7)
- SSBP3 (single stranded DNA binding protein 3)
- STAT3 (signal transducer and activator of transcription 3)
- STX4 (syntaxin 4)
- STXBP3 (syntaxin binding protein 3)
- SV2A (synaptic vesicle glycoprotein 2A)
- TACC3 (transforming acidic coiled-coil containing protein 3)
- TAF13 (TATA-box binding protein associated factor 13)
- TBL1XR1 (TBL1X/Y related 1)
- TEKT4 (tektin 4)
- TIMM8A (translocase of inner mitochondrial membrane 8A)
- TLN1 (talin 1)
- TMEM41B (transmembrane protein 41B)
- TRAF2 (TNF receptor associated factor 2)
- TRIM43 (tripartite motif containing 43)
- TSPYL5 (TSPY like 5)
- TXNDC9 (thioredoxin domain containing 9)
- UBA6 (ubiquitin like modifier activating enzyme 6)
- UBE2T (ubiquitin conjugating enzyme E2 T)
- UBE2V1 (ubiquitin conjugating enzyme E2 V1)
- UBE3A (ubiquitin protein ligase E3A)
- UFC1 (ubiquitin-fold modifier conjugating enzyme 1)
- USP18 (ubiquitin specific peptidase 18)
- VPS16 (VPS16 core subunit of CORVET and HOPS complexes)
- VPS52 (VPS52 subunit of GARP complex)
- WDR26 (WD repeat domain 26)
- ZC3H13 (zinc finger CCCH-type containing 13)
- ZER1 (zyg-11 related cell cycle regulator)
- ZNF273 (zinc finger protein 273)
- ZNF322 (zinc finger protein 322)
- ZNF593 (zinc finger protein 593)
- ZNF730 (zinc finger protein 730)
- ZNF91 (zinc finger protein 91)

Gene set: SKG-I
